Organism: Homo sapiens
Source: Alliance of Genome Resources disease annotations
Evidence codes: IAGP association of genotype and phenotype; IDA direct assay; IEA electronic annotation; IEP expression pattern

Associated genes (7):
- ATP4B (ATPase H+/K+ transporting subunit beta): implicated, IDA PMID:30539573
- HLA-DQB1 (major histocompatibility complex, class II, DQ beta 1): implicated, IAGP PMID:20082482; IAGP PMID:10616761
- HLA-DRB1 (major histocompatibility complex, class II, DR beta 1): implicated, IAGP PMID:20082482
- MIR146A (microRNA 146a): implicated, IAGP PMID:20721625
- MIR155 (microRNA 155): marker via orthology, IEA based on Mir155 (Rno)
- PTH (parathyroid hormone): marker, IEP PMID:23447517
- PTPN11 (protein tyrosine phosphatase non-receptor type 11): implicated, IAGP PMID:19589142; IAGP PMID:17211494; IAGP PMID:18712962; 1 more

Disease: atrophic gastritis
GASTRITIS with atrophy of the GASTRIC MUCOSA, the GASTRIC PARIETAL CELLS, and the mucosal glands leading to ACHLORHYDRIA. Atrophic gastritis usually progresses from chronic gastritis.
Identifier: DOID:8929
Synonyms: gastric atrophy
Parent terms: is a gastritis
